# Ciliary shaft

Organism: Homo sapiens
Source: Enrichr library Jensen COMPARTMENTS
Set type: proteins located in a subcellular compartment
Resource: http://compartments.jensenlab.org/

Genes (14):
CD2AP CTSS HCFC1 HSP90AA1 KIF17 KIF3A KLC1 MAPRE1 NPHP1 RPGR SLC12A2 STX2 TNFRSF1A TNFRSF1B
